# male gonad development

Organism: Gallus gallus
Source: Gene Ontology annotations
Aspect: biological process
Evidence codes: IBA biological aspect of ancestor; IEA electronic annotation; IEP expression pattern; ISS sequence or structural similarity

The process whose specific outcome is the progression of the male gonad over time, from its formation to the mature structure.

Genes annotated directly (6):
- FSHR (follicle stimulating hormone receptor): involved in, IBA; IEA
- GATA3 (GATA binding protein 3): involved in, ISS; IEA
- INHBA (inhibin beta A subunit): involved in, IEA; ISS
- SOX9 (SRY-box 9): involved in, IEP PMID:16005453; IEP PMID:8787755; IEA
- SRD5A2 (steroid 5 alpha-reductase 2): involved in, IBA; IEA
- TGFB2 (transforming growth factor beta 2): involved in, IEP PMID:11884076; IEA

Genes annotated directly: involved in, IBA (9):
A0A8V1A4K2, ADAM20, ADAM20L, ADAM32, ADAM32L1, ADAM32L2, AR, C18orf63, LHCGR

Genes annotated directly: involved in, IEA (12):
SIX5, LRRC6, KIT, FGF9, LRP2, MAMLD1, GATA6, NKX3-1, TFAP2C, GATA4, WT1, NR5A1

Further genes annotated to more specific terms (4):
ADGRG1, DMRT1, RARA, TCF21

Identifier: GO:0008584
Synonyms: testicular development; testis development
Parent terms: is a gonad development; part of development of primary male sexual characteristics
Child terms with annotated genes: Sertoli cell differentiation (2); seminiferous tubule development (2)
